# LBD18 binding targets (part 2 of 2)

Organism: Arabidopsis thaliana
Source: Plant Cistrome DAP-seq (O'Malley et al. 2016)
Assay: DAP-seq on PCR-amplified, unmethylated leaf genomic DNA
Peaks: 14686
Target rule: peak summit from 1,000 bp upstream to 200 bp downstream of the gene start

Genes with a peak near their start, continued:
emb1441, CYP71B5, AT4G14905, AT1G77620, ATRAD17, AOP3, LBD41, ABCB2, EIF3G2, AT4G33690, AT1G72010, AT1G29950, AT3G32980, AT3G08670, AT4G19390, AT3G60972, PPC1, ATL43, RR14, AT1G12855, AT5G13260, AT5G59480, AT1G59550, AT5G48835, AT3G04760,
PPOX, AT1G27540, AT3G55680, ESP, MEE20, PERK14, AT1G45110, IMPA-5, AT5G22180, AT3G06160, AT4G01870, AT3G08910, UBQ5, SEC5B, VIT1, UPP, AT2G32040, DCAF1, AT3G07670, IMD2, FRA3, AT1G06620, AGL85, AT1G01910, AT4G08550,
AT3G30230, PDCB3, AT3G10190, AT4G11790, AT5G16550, EIN4, CTF2A, AT2G41810, AT4G31010, AT1G52910, AT1G15480, WRKY62, AT1G53250, EMB2762, AGL28, AT4G11690, GTG2, LSF1, PUCHI, AT4G09930, DAR6, AT4G31860, NDC1, DIN4, AT1G35333,
RSZ22a, AT3G46950, AT2G46140, AT1G36640, NAP57, WRKY28, AT2G33280, AT1G24256, AT5G03370, AT5G08780, AT5G28262, AT1G02813, AT3G23310, PrfB3, ZYP1a, AT5G41020, MAN7, ICME-LIKE1, ASML2, ATOEP16-2, HBP5, NAM, PP2A-3, ROPGEF12, ATL8,
AT1G55210, AT1G48315, ASL9, AT5G58210, PQL3, RAD5, SULA, AT3G23770, AT2G20950, AT5G18370, AT1G04945, AT5G58150, EXO70G2, NSH4, AT3G54740, AT5G63830, AT3G50845, AT3G44235, AT1G13350, AT1G28540, CCR1, SDP6, AT1G60990, LHCB4.1, AT2G46850,
AT1G73110, AT1G58150, AT1G77093, AT4G01230, AT1G48900, FRS11, MIR867, AT2G04900, AT7SL-1, VPS46.2, AT2G37950, AT5G58660, AT1G17130, AT1G65280, EMB976, PUP5, AT5G07950, AT5G44080, AT1G27565, AT3G05602, AT2G28690, GulLO6, AT5G14140, AT1G01970, AT3G18420,
AT4G16840, AT2G01020, AT4G25386, AT1G28135, RSY3, AT3G25720, AT3G55840, AT1G52905, AT4G16650, AT4G32060, AT5G44500, AT4G19160, RBP-DR1, AT3G50682, NFD1, AT1G55530, AT2G38480, AT3G43970, AT1G35516, PABN1, AT3G09730, AT1G08360, AT4G22592, AT1G67120, AT1G55880,
AT5G23027, AT5G58100, TMN7, AT5G52480, MUTE, AT1G63230, AT3G54150, LSM6B, AT5G04350, PMEI5, BSK1, AT3G60990, HSBP, AT2G20830, UPL1, LAC16, OBE1, BGLU29, ATR, AGP19, DGAT2, FAO3, LpxA, NPG1, AT5G09290,
MIR405d, ARAD2, AT1G05740, AT3G58980, AT1G55890, PDE318, EXPB2, AT5G62200, AT4G02760, SPT1, IMD3, UREF, AT1G30590, AT1G59960, AT5G61490, AT5G15725, AT2G05920, AT2G45180, AT3G58860, IGPD, GSL10, AT1G26720, AT1G49850, AT5G15070, AT5G06890,
AT4G25770, AT4G36530, AT1G60750, DHS2, AT1G54550, AT1G70360, AT2G24780, AT4G38200, AT3G61260, LBD4, AT2G22660, AT2G37160, AT3G42150, AT4G26820, AT2G36240, AT3G11130, AT2G45750, AT5G16160, AT1G80200, AT1G31220, AT1G31835, AT3G06830, AT4G10596, ROPGEF11, AT1G08870,
AT4G14390, AT3G12350, MMT, AT3G07025, AT1G28740, AT3G12835, MIR167a, PMI2, AT5G01710, GRF3, DCL2, AT1G70950, RAD51D, IPT5, AT5G24735, TET4, SHW1, KCO2, AT1G67660, AT1G28710, AT5G06350, AT1G61150, DBR1, AT3G54366, AT3G49400,
AT4G24025, AT4G35210, DDI1, AT4G12280, PSD, AT1G15230, RPL27AB, AT4G28150, AT2G22580, RALF23, ARLA1D, AT1G75640, CHR24, AT2G12935, AT1G30680, TOC1, AT4G34272, AT3G58260, AT5G45740, QPT, AT1G57860, IQD27, AT1G34110, AT5G39410, AT5G48510,
AT1G70470, EMB2271, ACA11, AT4G22350, AT5G60290, UBQ6, AT4G07950, POP4, AT2G07676, S6K2, AT3G63510, DPB2, AT1G09130, PUR ALPHA-1, AT5G57950, AT5G25070, AT5G25800, AT5G52890, AT1G07747, AT5G67430, AT4G19520, AT2G17020, AT4G26310, AT5G10900, AT2G48100,
AT1G03810, AT1G79020, AT4G12500, AT5G51920, AT5G02725, ABCA1, AT4G37820, OWL1, TET12, AT5G15280, AT5G65615, AT5G44660, AGC1.5, AT3G43520, AT1G11320, RAP2.11, AT5G18790, AT2G13150, AT2G36130, AT5G16860, AT1G44085, AT5G29624, CHR1, AT5G46660, GASA5,
ABCG33, TRM13, AT3G18940, AT3G24715, GMII, AT5G67540, POLD3, SLP1, AT2G16250, AT1G53620, AT1G33770, AT3G15040, DOG1, APS3, PDCB4, AT1G16310, AT2G38152, AT2G45530, AT5G65030, AT4G12760, AUR2, AT3G54160, SDH2-3, U11/U12-31K, DCL3,
AT3G54470, MBD4, AT3G62907, AT2G31018, AT5G54780, PLIM2a, AT5G52815, AT4G11175, AT2G07687, AT4G36790, AT5G11840, AT5G14430, AT1G29960, AT1G18610, AT59, AT2G28480, NIMIN-2, AT2G01330, FES1, AT4G28990, AT3G26820, AT5G16660, AT2G30350, AT5G25580, AT5G65530,
EMB2804, SS3, AT1G09520, AT1G76940, AT1G44414, AT5G42220, FTSZ2-2, AT3G53980, AT4G15750, MAPR2, AT1G67760, CSLD3, AT4G03120, AT4G19070, RAD23B, AT5G01910, CIP8, PRN, RAP2.4, AT2G44940, AT5G08565, AT4G06536, AT5G52410, KCS16, RBP47C,
AT5G26600, EMB93, AT1G26665, AT2G33660, AT4G06688, HKL3, AT3G18760, AT5G19110, AT3G26115, AT5G60580, AT5G06520, AT5G19940, PNT1, AT1G25570, AT3G01015, AT1G20270, AT1G04680, AT2G02630, AT2G20970, AT5G61990, AT4G26450, AT1G01930, AT5G08450, AT5G08270, smB,
AT3G09310, AT3G08030, AT1G62530, EMB2775, AT3G25660, AT1G53060, AT5G04885, AT4G01880, AT3G15940, RABC2b, AT5G41860, AT1G51120, SHT, ERF13, FLA15, RABA2D, NHX1, ADAP, AT3G07030, HXK2, AT4G00160, PAP28, CYP72A7, NARA5, AT1G79030,
SCR, FBP, AT5G51510, AT1G18410, LHB1B1, AT5G38680, AT3G50790, AT3G58050, AT2G01090, AT1G66450, AT1G59865, AT5G09390, AT2G03430, emb1513, AT4G38690, AT4G08960, PLL3, AT5G28823, STE14A, AT1G49975, AT5G23970, AT5G03250, AT1G21835, AT5G03944, UNE14,
GAE2, AT1G48650, PUM20, GTF2H2, AT3G19690, TTN10, AT1G73040, AT1G78830, AT1G06760, TLP3, AT1G48560, AT4G05490, AT2G38660, AT4G09920, AT1G10770, AT5G01175, AT4G03443, AT5G03030, AT1G12810, AT1G15240, OCT4, AT1G43005, AT5G38130, AT2G22400, RVE1,
AT4G33500, AT1G04930, COR15A, FEZ, ACT1, AT3G04450, AT3G25870, CBL3, TPPG, AT1G56290, AT4G35025, AT5G13380, AT5G59613, AT1G29952, AT4G17240, ATM2, AT1G74330, AT1G26218, AT1G45234, PLC1, AT1G75200, JAZ6, AT3G03702, GRV2, AT5G14130,
AT1G12340, AT5G01712, AT1G52620, AT2G37100, AT5G61630, PBS1, AT3G49420, HSP1, DET2, AT1G76400, PTAC3, XTH5, MDAR6, AT2G20453, AT1G77540, AT1G57610, ckl7, AT1G72160, TOC64-V, PDE334, BGAL9, AT1G08590, AT5G45990, AT3G17460, AT2G34730,
AT5G61865, AT4G03635, AT3G07185, AKR2, AT2G01360, SYNC3, AT3G03230, MBD5, EMB1789, AT3G47890, AT5G08680, CLT3, AT5G11930, PLA2-DELTA, AT5G55800, AT5G47090, AT2G04520, AT3G15518, emb1967, SDG2, AT5G24240, AT3G51870, AT5G14650, ATA20, SK32,
ORP1A, PYL7, AT3G15200, LIP1, AT4G14000, AT3G06340, AT5G62370, AT3G18230, AT1G05770, AT2G35460, AT2G06002, AT2G43880, AT1G66130, Tic20-IV, SSP4, AT5G67220, KING1, C/VIF2, AT5G41612, AT5G64541, ECA3, AT1G01230, TPR8, AT2G22425, KCS15,
AT1G34300, HMGA, AT5G05180, COP13, MIOX1, CYP705A30, AT5G21125, AT2G46300, AT1G46696, HYP1, TIM9, ICR1, AT1G48820, AT5G18150, AT2G45710, AT5G28050, AT1G09230, AT5G54940, AT3G48515, MIR780, AT5G55830, AT1G30700, MAPKKK13, ATG8G, ASG4,
AT3G57380, AT3G47130, AT2G43960, AT3G26490, MCM8, ROPGEF1, AT1G79190, AT2G37230, AT5G16460, AT1G77580, AT4G29450, PRA1.B3, ASP3, AT4G25780, AT3G24070, AT5G52960, AT2G45060, LSM2, PME44, AT5G56745, AT5G66530, AT3G07570, VTC2, AT5G41840, AT5G57300,
CYP72C1, AT4G22030, AT4G17760, AT5G23180, AT2G42710, AT1G73980, CYP96A13, TBL24, AT1G17232, AT1G80060, ELC, AT2G17660, AT5G64820, PLP3b, AT4G11940, AT1G02740, NEK4, OTP85, AT2G14878, AT1G19490, AT3G16200, AT3G43150, AT5G47540, AT5G24206, NUDT21,
AT3G11350, AT5G05250, UGT85A7, AT5G05240, ENODL13, APG2, AT1G10320, AT1G65020, TIP1;3, EMB3101, AT5G35180, AT1G47655, AT1G75650, ARFD1A, PIMT1, AT1G26900, AT1G74470, AT2G37680, AT2G46290, AT1G36150, AT4G24026, HTA12, TFIIIA, BBX28, AT5G27890,
AT4G12680, SKS1, NCED3, AT2G33847, AT4G33770, PAP1, AT1G01225, AT3G55690, AT1G27520, OXP1, AT1G02330, VLN5, AT2G24310, RPL4, AT1G66660, AT5G60520, AT3G09000, AT1G28080, AT1G47380, SMB, CYP705A33, AT1G73530, AT3G06320, AT4G31020, AT1G60720,
PAPS3, AT5G24318, HDA18, EMB2813, AT4G15715, AT2G27390, AT5G06110, NFD5, AT1G55790, AT2G25409, YSL6, AT3G21120, FBS1, WRKY29, LPA3, AT4G32240, AT3G07270, AT2G24040, AT2G31410, CHX24, AT3G27090, ARC3, AT3G52730, GH9A3, PATL1,
ATL5, NP1, AT4G38930, PSB27, ROPGEF9, AT3G46810, AT3G59430, AT3G23760, AT1G49000, AT1G63980, AT1G68030, AT4G30680, AT5G48650, STP6, AT4G10140, PP2-B11, AT2G47610, AT5G66980, AT1G04645, AT1G26208, AT3G61180, AT1G79520, IQD23, MCM3, SEC15B,
COL3, AT1G16445, AT2G21860, ERF4, PGP10, AT1G55805, AT1G52618, AT1G23149, AT2G28490, AT3G02590, DEG7, AT4G30880, LAC14, AT5G48340, AT3G19950, TBL20, AT3G24068, AT1G66245, AT4G25600, AT1G16450, U1A, DPE1, AT4G19220, AT2G48060, AT4G05523,
AT3G11100, CPK22, AT4G25885, Cand2, BEN1, AT4G17200, AT1G77200, MYBR1, MAF1, BGLU12, ELF9, AT1G11930, PMP, SERAT3;2, NF-YC4, CKX3, AT3G62110, AT1G76050, AT5G65650, CRF8, AT3G46875, AT1G52000, DSK2, TIR1, AT3G12012,
MC3, AT3G62510, TPR1, ATTPPA, GGPS4, AT3G16750, CNGC7, EDM2, AT3G62400, AT1G74490, DOR, AT4G39590, GH9B8, AT4G39760, AT4G18692, AT3G29580, TAAC, AT4G29710, SPPL1, RALFL33, B70, AT3G54200, ABCB24, AT3G57785, AT1G50080,
RIF10, FHA2, AT2G25280, ACT4, TLP7, SYP121, AT5G02860, AT2G25210, REN1, AT3G07470, MIR838, AT2G43310, PRP40C, AT4G13170, AT1G29870, NRPA2, AT1G70220, AT3G61105, AT4G16745, AT1G77370, AT5G66558, CHLM, AT1G67510, AT5G53048, GAPA,
AT5G13310, AT4G16447, CHR4, AT3G45880, AT1G30880, AT2G46550, FKBP15-1, BBX13, NAC025, CYP76C3, AT4G06526, GCS1, AT5G51110, AT1G64590, REV3, AT1G73460, ARC5, AT2G19700, AT5G05945, Phox4, AT4G03113, AT3G23750, EER4, SAMTL, AT1G23560,
GPAT3, SGT, STN8, AT3G41762, PFK6, AT2G44730, IBM1, AT1G53800, SKP1, GUN4, AT1G22651, AT1G30630, AT3G06520, AT1G11640, ATG8C, IRT1, UNE9, PERK4, AT3G04650, AT2G26355, AT5G10080, AT1G03400, LHCB2.3, AT1G30800, AT3G61520,
NEK3, RKF3, AT3G55485, AT5G13770, AT5G41940, AT4G34412, AT3G01880, LIG1, AT2G46460, AT1G14345, AT4G31520, EMP1, RSW3, OFP16, NIH, FAB1, AT5G16280, PREP2, AT5G58390, AT2G06960, UNE16, AGY1, AT4G21620, AT5G26114, TSF,
AT4G14805, LHT7, AT3G42148, AT2G47570, RABB1C, AT2G15110, SPT, PPC3, AT2G01021, CP12-1, AT4G09530, BNQ3, ATCS, AUG7, TFIIS, TTL4, GAS41, AT3G05975, AT2G42485, NAP7, FEY, AT1G16025, SBP1, SNRK2.4, AT1G32385,
AT2G38900, AT5G14105, Cpn60beta2, AT4G32785, dNK, AT2G32090, BGLU42, AT4G23120, AT5G50500, AT1G44970, AT3G03370, AT5G60980, AT3G42660, Hop1, AT2G24440, AT2G31800, AT4G25070, AT1G54320, AT2G10340, AT4G17990, GLIP6, AT5G60460, AFH14, AT4G39190, OTC,
AT3G52605, AT5G63952, AT1G19370, AT5G16420, AT5G08480, AT3G51570, TIP3;1, AT2G03040, AT1G78930, ERD7, ADF10, AT5G63490, AT3G05810, ABI2, PVA12, OVA2, RGTB2, AT4G05380, AT3G59290, AT3G12390, TAPX, CID13, AT2G39320, LACS8, AT2G41445,
AT3G54363, mMDH1, AT4G33960, NF-YC7, AT5G40316, AT4G02370, AT4G17920, GRF5, AT2G43110, AtVEX1, AT3G17900, MYB22, AT1G33230, TRFL8, AT1G18680, AT3G05700, NAC084, AT5G38070, AT5G62030, AT1G16270, RFC1, AT4G00990, DRP3A, AT2G42940, AT1G02020,
NF-YB11, AT5G42660, AT3G47580, AT4G10400, ATPQ, AT2G46690, AT5G25475, FAS2, AT2G20784, AT3G02125, ZIP12, NAC067, AT5G06125, DXPS3, AT5G11430, AT4G33945, AT4G22850, AT1G28395, AT3G25430, SETH6, AT3G55160, AT5G44495, AT5G24040, AT5G18590, AT1G54850,
AS2, AT3G59040, PUM4, AT3G01435, AT3G25790, AT1G15790, HEC2, AT2G33250, AT2G23370, VHA-E2, AT2G14910, TPS12, AT4G34170, AT5G63820, AT4G33940, FUS5, AT5G07960, RPH1, IP5PI, SHA, CPNIFS, AT1G79870, AT3G49160, AT1G28980, AT1G17160,
AT2G01023, AT3G43950, MPK15, AT3G23330, EXO70H1, NRPD1B, AT1G20110, AT5G07850, AT5G44690, AKR4C8, NDB1, AT5G65740, AT3G04960, AT1G75590, AT1G24735, AT3G58930, AT1G19070, AT2G04090, AT4G38020, AT1G03700, AT5G04600, AT4G26870, AT4G03620, AT5G49430, AT1G73770,
AT1G66820, AT2G35540, AT5G66052, DDB2, TIL1, NF-YC13, AT1G23780, AT2G33796, AT3G09280, AT1G04171, IMPA-9, TBL18, JAZ3, RPS5B, AT1G24320, FUT8, scpl20, AT2G47740, AT4G01328, AT4G05620, AT4G27450, AT5G27990, AT4G28160, AT1G07310, AT1G49250,
AT2G26120, MAPKKK15, PMD1, SHA1, AT3G58220, AT1G31000, AT4G36130, AT5G42655, NRB4, AT1G53935, AT3G43250, JASON, AT1G23280, NMD3, AT5G57070, AT2G35605, MIR168a, AT3G63090, AT4G28690, AT5G12920, AT2G05510, HSK, ALN, SAP5, AT5G13920,
AT3G61560, AT4G24970, RIBA3, LPPepsilon1, PPK1, AT1G76510, AT1G68875, AT3G02890, AT2G34100, FHY1, EMB2786, AT4G25300, AT3G12260, AT5G08535, AT2G42510, AT5G17630, AT5G03285, AT5G42110, CHX27, IQD25, PIP2B, AT5G59732, AT2G33520, ABCI20, AT5G56120,
AT4G36420, AT3G13672, AT1G66620, ARF16, CPUORF7, ARPC4, CPK32, ADK, DPMS1, AT1G28500, AT2G33655, BGLU25, AT3G02200, EXO70C1, AT1G73050, CLF, WRKY45, UBP8, AT2G34380, AT2G11271, RMA1, PYL12, AT1G49015, AT1G25360, AT4G31310,
GLP5, AT3G62590, AT4G17085, AT5G08460, AT4G26670, ESE1, AT2G01080, AT4G37560, AT3G50120, AT4G32970, AT3G57210, TIC21, MAKR1, AT5G28720, DEX1, MEE49, AT3G22540, AT3G52390, AT1G32120, AT1G21738, AT4G05160, AT1G03103, ROP1, ECA4, AT1G14560,
AT2G31710, BGAL10, BGAL16, CNX1, GCP1, HR1, TGA9, AT3G50160, AT4G13100, AT2G37650, AT3G60200, OFP14, AT5G10625, NPU, AT4G18820, AT4G30750, PTAC2, AT5G64710, AT1G21975, AT4G26060, PDIL1-5, AT4G36440, UBQ4, AT4G20325, AT1G71020,
ACA10, AT5G18340, PAPS2, AT4G03480, AT5G02540, AT2G17960, PAS2, AT1G60080, AT5G54100, AT5G10910, AT1G20280, AT1G53010, FLA10, AT5G16700, AT1G27570, AT5G60840, AT5G66050, AT3G28243, CCT, AT3G01620, AT2G43800, CRK29, AT1G51350, JMJD5, AT5G09450,
AT5G09995, PFK2, CPZ, BRXL1, GLCAK, PTP1, EXO70B2, AT2G32710, AT4G38540, AT3G50850, XTH7, AT4G22840, AT1G48450, AT5G46450, PLAT1, ABCG20, TCP-1, MC5, AT1G55820, ARO4, AT3G01560, AT2G12170, ECT2, AT5G06865, emb2737,
AT3G54440, AT5G24650, MURE, AT3G49130, AT4G15160, AT4G39756, AT1G21160, AT2G26511, AT5G04238, AT5G14890, AT1G05710, AT5G65570, CYP707A3, HA6, NAC014, AT3G43590, Cand6, AT4G38710, AT4G22060, LCR34, CYP59, AT4G21260, AT4G16710, AT2G19920, AT4G30740,
AT2G36200, iqd33, SHL1, AT1G64107, AT1G59675, AT5G17590, CYP721A1, AT1G48950, ACA7, AT3G50123, PP2-A1, AT3G25099, WIH1, AT3G23570, AT4G29560, AT3G59052, AT1G26490, AT3G56730, AT3G20885, AT2G24945, AT4G29250, NF-YC1, AT3G52860, AT5G27470, LBD40,
AT1G24050, AT4G14815, ATSMC2, AT1G73180, AT1G78750, AT2G36026, AT1G18090, AT1G13610, AT1G20100, AT2G07795, AT2G34990, AT3G43420, AT3G36659, WOX4, AT1G72800, EXL5, AT1G23610, AT4G19080, AT4G23895, LpxB, AT3G45400, AT3G54360, ARLA1B, AT1G32630, XIK,
AT5G22070, AT3G43833, AT1G14680, AGP30, AT4G11160, AT3G54790, AT3G12000, AT1G79300, AT4G20920, AT2G47340, AT3G50880, AT1G49930, AT1G18560, AT4G33640, AT1G62333, AT3G62840, AT1G02060, AT3G45040, AT4G01883, AT5G17410, MEE55, AT4G26790, AT1G19680, AGP3, TRM14,
MAPKKK18, AT2G40450, BARD1, AT3G27250, TRP1, AT5G05820, KUP5, AT4G04760, SRF1, AT1G72170, NUDT12, APRR4, CPK18, AT5G04520, AT3G18235, AT1G36050, AT5G51880, AT5G38360, AT5G09280, AT2G24320, AT1G11380, BG3, AT3G21660, KAO2, AT3G02242,
AT1G13780, NF-YB13, MCT1, MBD10, AT3G56460, BIN4, TPR16, AT2G30720, AT3G56470, AT4G02120, AT5G19800, ERD14, AT3G04830, AT3G51990, AT1G26730, AT3G53330, AT1G68630, AT3G11830, XERO1, AT1G55980, EMB2752, WRKY18, BLH8, CYP71B38, AT2G47050,
AT2G34080, AT3G60318, FLS6, AT5G57570, AT5G05900, AT3G15130, AT1G02750, AT4G23950, AT5G53840, AT4G38560, CYP79A4P, NUDX26, AT3G26855, SFC, AT1G47271, MIR862, AT3G22980, AT3G02100, PLL5, ABCI17, AT5G66564, AT3G29180, AT3G49340, AT3G09980, AT5G06180,
AT5G01970, HSC70-1, AT1G74456, GGH1, CYB-1, CCS, MIR825, PEX10, AT1G80250, AT5G41330, AT3G25719, AT4G05470, BET10, AT3G18240, AT1G28307, ERD5, CYCD4;2, DPD1, AT2G30362, AT5G05370, AT5G15060, AT1G49920, AT1G68200, AT5G11490, AT2G27285,
SUVR4, AT4G15460, AT5G12270, AT3G45460, AT3G44704, AT3G61198, AT3G59120, AT3G03270, AT2G34740, AT2G47870, AT1G74453, AT1G62850, ECT6, AT5G02890, AT5G15120, AT5G44540, HAT3.1, AT3G07290, Tic20-I, AT1G56190, NDA1, LOI1, AT1G28060, AT3G10986, AT3G45830,
BET9, AT1G68360, AT3G18190, AT3G15290, AT1G11765, ACI1, AT5G14011, RECA1, AT4G30660, UVR3, AT3G13275, AT3G54940, RLP57, LOX3, AT3G62240, AT5G22480, AT4G18450, PSAT1, AT1G33220, AT2G38695, AT1G21722, AT5G24340, AT3G48980, AT4G19090, AT2G26690,
AT5G66540, AT2G17787, AT5G61620, AT1G15970, WRKY19, MRD1, CSY2, AT5G65750, Phox2, EDR1, AT5G27760, QSOX2, AT3G56300, AT2G22088, AT4G16660, AT1G14780, AT5G20560, AT1G71350, AT1G80970, GSTT2, AT5G55670, AT1G07985, AT3G61160, ATSLY1, CIPK9,
AT2G23090, AT1G71450, ACA8, AT3G07300, AT1G70350, AT3G51730, AT3G15160, AT3G03130, AT5G60820, POK2, AT5G66120, PMSR1, PCME, AT5G27170, AT5G18755, LIG6, AT3G61678, AT5G40600, SPPA, PAP6, AT1G33640, PFK5, AT1G19740, PRK6, AT1G72570,
IAA30, AT5G17580, CNGC18, POP1, WRKY67, AT4G19950, AT3G21610, AT2G12875, EXO84B, AT3G10680, AT3G10810, AT1G50740, AT5G24250, AT5G18040, KT2, SHH2, MLP34, AT1G07850, LAS, MOS11, PPa6, AT4G09150, AT1G45236, AT5G40910, AT1G03150,
AT5G28615, VAT1, AT1G21990, PGAZAT, AT1G27880, AT2G06000, AT3G06142, AT1G49650, AT5G14980, SKL2, AT5G47229, AT5G25585, AT5G19250, AOX2, AT1G74370, AT1G03100, AT5G52980, TBL12, AT1G24250, AT1G08592, AT2G43235, AT1G50220, AT1G64580, AT1G70600, NHL25,
ABIL2, AT1G53530, AT5G09580, UPF3, AT4G36648, AT5G05220, AT5G04610, AOX1C, AT1G11175, AT1G12730, AT3G19274, AT4G35750, pde191, ZIP11, AT3G60260, AT4G04953, AT5G23130, AMR1, WHY1, AT1G44050, AT1G49700, AT1G14170, AT5G67410, AT5G65950, AT4G39470,
MAP65-2, AT2G03110, AT4G19650, ILL2, AT5G24593, AT5G07910, RABA1d, AT3G46240, AT1G15710, CPK16, AT2G02061, ATDAD1, ICK3, GAMMA CA3, CCR3, AT5G15430, emb1220, AT3G12587, AT1G68390, AT5G09510, BSK11, AT1G67020, AT5G52390, AT1G71180, AT3G54800,
AT4G30760, AT3G25880, AT1G65080, AT2G19630, AT1G48360, AT1G16770, AT1G45545, ACS5, NF-YA4, AT3G04900, AT5G15050, AT2G15980, NS1, CSLD6, AT1G77122, LBD14, PRPL35, AT1G78620, AT3G24510, AT3G61410, AT1G21060, AT5G66535, TRFL3, CHX6B, AT2G45260,
AT1G64310, CYP77A6, EXPA8, AT3G46700, KCS7, DML2, AT2G46455, PRMT3, PRAF1, CYP86C3, AT5G14080, AT4G38820, AT2G48090, TLP8, AT5G42420, NdhT, OCT1, TT8, AT3G09380, GAPCP-2, AT1G10330, AT5G37710, AT2G35900, AT1G15830, COBL6,
AT5G66562, AT4G14920, AT1G04150, ATTRX4, AT1G09730, AT5G11980, PSAK, MIR166b, AT3G04230, FAB1D, FIP1, AT5G43660, AT5G08570, AT5G22450, MLO5, GATL7, EX1, AT5G26617, FANCM, AT1G68872, AT5G17040, AT4G28440, HA8, TEX1, AT4G20320,
PK1, EMB2296, MKP2, AT1G60110, SDN2, EMB2816, AT1G64190, SYP43, AT4G35080, AT5G22760, Fes1B, PIA1, AT4G19770, AT5G54010, KCO6, AT3G19630, AT3G16350, AT4G01130, ALDH5F1, AT2G42550, AT4G26675, ABC4, THY-1, AT2G41231, AT1G20400,
AT3G10930, AT4G16892, RALFL22, AT4G25707, APRL5, AT1G79990, AT-HSFA5, EXO70C2, AT2G41760, AT5G62730, IAA20, ERF38, CYCP2;1, AT3G15430, APEM9, AT2G16019, AT2G02840, AT3G30235, PAPP2C, GPX7, AT1G01570, AT1G75140, AT2G04070, AT2G43780, RH8,
AT5G58610, AT3G50860, AT1G16180, AT5G06810, ATL4, AT5G16170, ATG2, AT1G55200, AT3G61980, AT2G44580, AT5G56140, AT2G31141, AT2G19270, AT1G72645, LUL4, AT5G11600, WHY3, AT1G32710, ATXR2, UBC32, XLG2, AT5G49334, AT5G22620, AT3G06640, AT3G59068,
AT1G24330, AT2G16750, AT2G04845, AT3G27040, ATERDJ2B, AT5G10880, AT1G15010, PDIL1-4, FUT12, IRX14-L, DEG10, AT4G02880, MORF6, AT3G07920, GTE7, AGL34, AT5G65005, AT3G52130, AT3G62890, PYL2, AT2G45520, AT1G15150, EDA6, AT1G53542, AT4G29390,
NCRK, AT2G42950, AT1G56380, AT5G05960, AT3G57370, AT2G28507, AT3G57400, ROPGEF14, AT4G09440, AT4G15640, AT5G65000, AT1G09820, SDG14, AT3G19515, AT1G52615, AAE7, AT5G49680, TCP8, MRH2, bZIP16, AT1G44080, AT4G18150, AT5G64490, D-CDES, AT1G57690

Family: LOBAS2
Product: LOB domain-containing protein 18
GEO sample: GSM1925384
